Organism: Homo sapiens
Source: KEA3, Cheng.PPI library
Content: binding partners compiled by Cheng and colleagues

Interacting proteins (10):
CRK, AFDN, NFRKB, GBE1, EFNB3, RASA1, NPM1, LNX1, FYN, RYK

Kinase: EPHB3 (EPH receptor B3)
